# PMC10363146-41598 2023 38681 MOESM1 ESM.pdf-394-ZBTB25 ZBTB25

Organism: Homo sapiens
Source: Enrichr library Rummagene transcription factors
Set type: gene sets mined from supplementary tables of open-access papers
Resource: https://rummagene.com/

Genes (27):
- BCL6 (BCL6 transcription repressor)
- C3 (complement C3)
- CEP170 (centrosomal protein 170)
- DNAJC25 (DnaJ heat shock protein family (Hsp40) member C25)
- DNAJC25-GNG10 (DNAJC25-GNG10 readthrough)
- GADL1 (GAD like acidic amino acid decarboxylase 1)
- GCLM (glutamate-cysteine ligase modifier subunit)
- GPR179 (G protein-coupled receptor 179)
- GPRIN3 (GPRIN family member 3)
- HIF1A (hypoxia inducible factor 1 subunit alpha)
- KALRN (kalirin RhoGEF kinase)
- KCTD4 (potassium channel tetramerization domain containing 4)
- KRT76 (keratin 76)
- NLN (neurolysin)
- OR4F16 (olfactory receptor family 4 subfamily F member 16)
- OR4F21 (olfactory receptor family 4 subfamily F member 21)
- OR4F29 (olfactory receptor family 4 subfamily F member 29)
- OR4F3 (olfactory receptor family 4 subfamily F member 3)
- PALMD (palmdelphin)
- PGM2L1 (phosphoglucomutase 2 like 1)
- PPIF (peptidylprolyl isomerase F)
- PPP1R3B (protein phosphatase 1 regulatory subunit 3B)
- PSMD7 (proteasome 26S subunit, non-ATPase 7)
- SLC22A10 (solute carrier family 22 member 10 (gene/pseudogene))
- SLC22A25 (solute carrier family 22 member 25)
- SLC22A9 (solute carrier family 22 member 9)
- SLC28A2 (solute carrier family 28 member 2)

Study: PMC10363146
